Leukemia-Lymphoma, Adult T-Cell
Homo sapiens, Comparative Toxicogenomics Database

Identifier: MESH:D015459

Marker or mechanism genes (30):
- BIRC5 (baculoviral IAP repeat containing 5): PMID 16497974
- BMP6 (bone morphogenetic protein 6): PMID 18688853
- CARD11 (caspase recruitment domain family member 11): PMID 26437031
- CCR4 (C-C motif chemokine receptor 4): PMID 26437031
- CCR7 (C-C motif chemokine receptor 7): PMID 26437031
- CD28 (CD28 molecule): PMID 26437031
- CSNK1A1 (casein kinase 1 alpha 1): PMID 26437031
- CSNK2A1 (casein kinase 2 alpha 1): PMID 26437031
- CSNK2B (casein kinase 2 beta): PMID 26437031
- CTLA4 (cytotoxic T-lymphocyte associated protein 4): PMID 26437031
- FOXP3 (forkhead box P3): PMID 23962110
- FYN (FYN proto-oncogene, Src family tyrosine kinase): PMID 26437031
- GATA3 (GATA binding protein 3): PMID 26437031
- GPR183 (G protein-coupled receptor 183): PMID 26437031
- HNRNPA2B1 (heterogeneous nuclear ribonucleoprotein A2/B1): PMID 26437031
- ICOS (inducible T cell costimulator): PMID 26437031
- IFNG (interferon gamma): PMID 23962110
- IKZF2 (IKAROS family zinc finger 2): PMID 26437031
- IL10 (interleukin 10): PMID 23962110
- IL2 (interleukin 2): PMID 23962110
- IL4 (interleukin 4): PMID 23962110
- IRF4 (interferon regulatory factor 4): PMID 26437031
- PLCG1 (phospholipase C gamma 1): PMID 26437031
- PRKCB (protein kinase C beta): PMID 26437031
- STAT3 (signal transducer and activator of transcription 3): PMID 24090995
- TERF2 (telomeric repeat binding factor 2): PMID 17643074
- TLX1 (T cell leukemia homeobox 1): PMID 1717256
- TNFSF8 (TNF superfamily member 8): PMID 9058727
- TP73 (tumor protein p73): PMID 26437031
- VAV1 (vav guanine nucleotide exchange factor 1): PMID 26437031

Therapeutic target genes (2):
- IFNA1 (interferon alpha 1): PMID 20370541
- IFNA2 (interferon alpha 2): PMID 12560223, 17077332
